Organism: Bos taurus
Source: Gene Ontology annotations
Aspect: biological process
Evidence codes: IEA electronic annotation

Genes annotated directly (1):
- SIX4 (SIX homeobox 4): involved in, IEA

GO term: skeletal muscle fiber differentiation
The process in which a relatively unspecialized cell acquires specialized features of a skeletal muscle fiber cell. Skeletal muscle fiber differentiation starts with myoblast fusion and the appearance of specific cell markers (this is the cell development step). Then individual skeletal muscle fibers fuse to form bigger myotubes and start to contract.
Identifier: GO:0098528
Parent terms: is a myotube differentiation; is a skeletal muscle cell differentiation
